# phosphoprotein binding

Organism: Saccharomyces cerevisiae S288C
Source: Gene Ontology annotations
Aspect: molecular function
Evidence codes: IDA direct assay

Binding to a phosphorylated protein.

Genes annotated directly (3):
- RTG2 (Rtg2p): enables, IDA (has input MKS1) PMID:14536080
- URE2 (glutathione peroxidase): enables, IDA PMID:10604478
- CDC5 (polo kinase CDC5): enables, IDA (has input MCD1) PMID:27325700

Further genes annotated to more specific terms (10):
BMH2, CKS1, LEO1, CTR9, RTF1, PAF1, CDC73, BMH1, CDC4, RTT103

Identifier: GO:0051219
Synonyms: phosphorylated protein binding
Parent terms: is a protein binding
Child terms with annotated genes: protein phosphorylated amino acid binding (10)
